aortic valve stenosis
Xenopus tropicalis, Alliance of Genome Resources disease annotations

An aortic valve disease that is characterized by narrowing of the heart's aortic valve opening.

Identifier: DOID:1712
Synonyms: aortic stenoses; aortic stenosis; aortic valve stenoses; AS; rheumatic aortic stenosis; rheumatic aortic valve stenosis
Parent terms: is a aortic valve disease; is a Ventricular Outflow Obstruction
Child terms with annotated genes: supravalvular aortic stenosis (23); subvalvular aortic stenosis (132); Calcification of Aortic Valve (3)
Evidence codes: IEA electronic annotation

Associated genes (24):
- adrb1 (adrenoceptor beta 1): marker via orthology, IEA based on ADRB1 (Hsa)
- apob (apolipoprotein B): implicated via orthology, IEA based on APOB (Hsa)
- bambi (BMP and activin membrane-bound inhibitor): marker via orthology, IEA based on BAMBI (Hsa)
- cd40lg (CD40 ligand (TNF superfamily, member 5, hyper-IgM syndrome)): implicated via orthology, IEA based on Cd40lg (Rno)
- egr1 (early growth response 1): marker via orthology, IEA based on EGR1 (Hsa)
- eln1 (tropoelastin 1): implicated via orthology, IEA based on ELN (Hsa)
- eno3 (enolase 3 (beta, muscle)): marker via orthology, IEA based on Eno3 (Rno)
- esr2 (estrogen receptor 2): marker via orthology, IEA based on ESR2 (Hsa)
- hspd1 (heat shock protein family D (Hsp60) member 1): marker via orthology, IEA based on HSPD1 (Hsa)
- jarid2 (jumonji and AT-rich interaction domain containing 2): marker via orthology, IEA based on JARID2 (Hsa)
- lgals3 (lectin, galactoside-binding, soluble, 3): marker via orthology, IEA based on LGALS3 (Hsa)
- LOC116408818 (parathyroid hormone 4-like): marker via orthology, IEA based on Pth (Rno)
- meis2 (Meis homeobox 2): marker via orthology, IEA based on MEIS2 (Hsa)
- mmp1 (matrix metallopeptidase 1): implicated via orthology, IEA based on MMP1 (Hsa)
- nfatc1 (nuclear factor of activated T cells 1): marker via orthology, IEA based on NFATC1 (Hsa)
- nppc (natriuretic peptide C): marker via orthology, IEA based on Nppc (Rno)
- ogt (O-linked N-acetylglucosamine (GlcNAc) transferase): marker via orthology, IEA based on OGT (Hsa)
- ppp3cb (protein phosphatase 3, catalytic subunit, beta isozyme): implicated via orthology, IEA based on PPP3CB (Hsa)
- ptpn1 (protein tyrosine phosphatase non-receptor type 1): marker via orthology, IEA based on PTPN1 (Hsa)
- sp7 (Sp7 transcription factor): marker via orthology, IEA based on SP7 (Hsa)
- tnf (tumor necrosis factor): implicated via orthology, IEA based on Tnf (Mmu)
- tnfrsf11b (tumor necrosis factor receptor superfamily member 11b): marker via orthology, IEA based on TNFRSF11B (Hsa)
- vdr (vitamin D receptor): implicated via orthology, IEA based on VDR (Hsa)
- vwf (von Willebrand factor): marker via orthology, IEA based on VWF (Hsa)

Further genes annotated to more specific terms (156):
acad9, ace, ace2, actb, actc1, actg1, adgrl4, adm, agt, ahr, alpk3, ankrd1, baz1b, bcl2, becn1, bud23, cacna1c, cacnb2, calm1, calm2, capn2, casp3.2, casq2, cav1, cav3,
cav3.2, cd36, cd36l, clip2, coa5, coa6, corin, cox15, cox6b1, cs, csrp3, ctf1, ctsg, ctsl, cyp1a1, cyp1b1, cyp4f2, cyp4f22, dlg4, dnajc30, dnmt1, edn1, eif4h, elac2, enpp1,
ephx2, erbb2, fads2, fhl1, fhod3, fkbp6, flnc, fnip1, fzd3, fzd9, gtf2i, gtf2ird1, gtpbp3, hmox1, hras, htr2b, igf1, igf1r, il6, jph2, klhl24, klhl41, kras, krasl, lamp2,
limk1, limk2, LOC100485637, LOC100493121, LOC100494743, LOC100494903, LOC100495065, LOC100495212, LOC100495802, LOC100495968, LOC101730384, LOC101730386, LOC108644500, lox, lztr1, map1lc3a, map3k7, mmp2, mmp9.2, mtpn, mybpc3, myh13, myh15, myh2, myh3,
myh4, myh4l, myh7b, myh7l, myh8, myl10, myl11, myl2, myl3, myl7, myl9, myo6, myoz2, mypn, ncf1, ndufa7, ndufs2, nexn, nmnat2, nop2, notch1, nppa, nras, nsun5, orai1,
orai2, pepd, pkd1, pln, prkag2, ptpn11, rcc1l, retn.3, rfc2, rfc5, sco1, sco2, sdhd, slc25a4, slc25a5, src, stim1, stim2, tcap, timp2, tnnc1, tnni3, tnnt2, tpm1, trim63,
trmt5, ttn, ucn, vcl, wdr1, xirp1
